L-histidine transmembrane export from vacuole
Nakaseomyces glabratus CBS 138, Gene Ontology annotations

The directed movement of L-histidine out of the vacuole, across the vacuolar membrane.

Identifier: GO:0089708
Parent terms: is a amino acid transmembrane export from vacuole; is a L-histidine transmembrane transport; is a L-histidine transport; is a basic amino acid transmembrane transport
Aspect: biological process
Evidence codes: IEA electronic annotation

Genes annotated directly (1):
- CAGL0E06468g: acts upstream of or within, IEA
